BMP binding
Caenorhabditis elegans, Gene Ontology annotations

Binding to a member of the bone morphogenetic protein (BMP) family.

Identifier: GO:0036122
Synonyms: bone morphogenetic protein binding
Parent terms: is a cytokine binding
Aspect: molecular function
Evidence codes: IBA biological aspect of ancestor; IDA direct assay; IPI physical interaction

Genes annotated directly (3):
- sma-6 (Serine/threonine-protein kinase receptor sma-6): enables, IDA PMID:17240342
- daf-4 (Cell surface receptor daf-4;Serine/threonine-protein kinase receptor;receptor protein serine/threonine kinase): enables, IPI with UniProtKB:P12643 PMID:8413626; IPI with UniProtKB:P12644 PMID:8413626
- F35B12.10 (CTCK domain-containing protein): enables, IBA
